Organism: Homo sapiens
Source: Enrichr library Rare Diseases AutoRIF ARCHS4 Predictions
Set type: genes associated with a disease
Resource: https://amp.pharm.mssm.edu/geneshot/

Genes (200):
A2M, ABCB4, ABCG8, ACP5, ACSL1, ACSM5, ADH1A, ADH6, AFM, AGT, AGXT, ALB, ALDH4A1, AMBP, AMPD3, ANG, ANGPTL3, AOX1, APOA5, APOC1, APOC2, APOC4-APOC2, APOH, ARAP1, ARG1,
ASGR2, BCL3, C1QA, C1QC, C1RL, C2, C3, C3AR1, C3P1, C4A, C4B, C4BPA, C8A, C8B, C9, CAPG, CCR1, CCR5, CD14, CD163, CD4, CD68, CEBPB, CFB, CFHR2,
CFHR3, CFHR4, CFHR5, CPB2, CREG1, CSF1R, CTSB, CTSD, CTSH, CTSZ, CXCL16, CYP27A1, CYP2C8, CYP2C9, CYP2E1, CYP4A11, DHX58, DPYS, EHD1, EMILIN2, EPHX1, F11, F2, F5, F7,
F9, FCGRT, FGA, FGB, FGG, FGL1, FLVCR2, FTCD, FTL, FURIN, GAA, GLYCTK, GPR84, GRN, GYS2, H6PD, HAO1, HCK, HGD, HGFAC, HNMT, HP, HPD, HPR, HPX,
HSD17B6, ICAM1, IFI30, IFNGR2, IL10RA, IL13RA1, IRF5, ITIH1, ITIH2, ITIH3, ITIH4, KHNYN, KNG1, LAMP1, LAPTM5, LGALS9, LILRB2, LILRB4, MAN2B1, MAPKAPK2, MAT1A, MBL2, MGAT1, MSC, MST1,
MTND4P20, MYO9B, NFKB1, NFKB2, NFKBIE, NINJ1, NPL, NUCB1, OGFR, ORM1, ORM2, OSCAR, PAH, PCK2, PFKFB3, PIK3AP1, PIK3R5, PILRA, PLAUR, PLEKHO2, PLG, PROC, PRODH2, PSAP, RAPGEF1,
RELB, RNF19B, RP5-966M1.6, SAA4, SBNO2, SDS, SELENOP, SERPINA1, SERPINA4, SERPINC1, SERPIND1, SERPINF2, SIGLEC1, SIGLEC9, SIRPA, SLC15A3, SLC22A1, SLC25A47, SLC2A2, SLCO1B1, SLCO2B1, SNTB1, SQOR, STAB1, STAT6,
TBC1D2B, TCIRG1, TDO2, TICAM1, TLR2, TMBIM1, TMEM127, TNFAIP2, TNFRSF14, TNFRSF1B, TNIP1, TOM1, TPP1, TRAF1, TRIM25, TYMP, UGT1A4, UGT2B10, UGT2B7, UNC93B1, UROC1, VSIG4, VTN, XXBAC-BPG116M5.17, ZC3H12A

Gene set: Endemic Kaposi sarcoma
